Relations of Homo sapiens WNT3A in MSigDB transcription factor motif sets, through Pathway Commons

WNT3A has its expression controlled by ATP12A; CRX; HLF; LEF1; LMO2; PAX4; PITX2; TCF3; VSX1; ZEB1.